Organism: Mus musculus
Source: Mouse Genome Informatics, Mammalian Phenotype annotations of single-gene genotypes

Genes whose perturbation gives this phenotype (152):
- Dbf: Dbf/Dbf<+> PMID:9062079
- Glce: Glce<tm1Jpli>/Glce<tm1Jpli> PMID:12788935
- Qsox1: Qsox1<b2b2673Clo>/Qsox1<b2b2673Clo>
- Kif7: Kif7<tm1.2Hui>/Kif7<tm1.2Hui> PMID:19549984; Kif7<tm1Lex>/Kif7<tm1Lex> PMID:19592253; Kif7<b2b2254Clo>/Kif7<b2b2254Clo>
- Ift140: Ift140<cauli>/Ift140<cauli> PMID:23469164; Ift140<b2b1283Clo>/Ift140<b2b1283Clo>
- pc: pc/pc
- Gli3: Gli3<Xt-J>/Gli3<Xt-J> PMID:8387379; Gli3<Xt-J>/Gli3<Xt-J> PMID:20386744; Gli3<Pdn>/Gli3<+> PMID:7202526; 28 more
- b2b1249Clo: b2b1249Clo/b2b1249Clo
- dblr: dblr/dblr PMID:12648495
- Rgsc362: Rgsc362/Rgsc362<+>
- Hs2st1: Hs2st1<Gt(pGT1.8TM)ST125Nimr>/Hs2st1<Gt(pGT1.8TM)ST125Nimr> PMID:9637690
- Megf8: Megf8<hlb611>/Megf8<hlb611> PMID:18043505
- Muts1/14: Muts1/14/Muts1/14
- Tulp3: Tulp3<hhkr>/Tulp3<hhkr> PMID:19223390; Tulp3<tm1b(EUCOMM)Hmgu>/Tulp3<tm1b(EUCOMM)Hmgu> PMID:30799240
- Ptk7: Ptk7<Gt(Betageo)1Matl>/Ptk7<Gt(Betageo)1Matl> PMID:15229603
- Skax7: Skax7/Skax7<+>
- Xpl: Xpl/Y PMID:7391545; Xpl/Xpl<+> PMID:7391545; Xpl/Xpl PMID:7391545
- Pcnt: Pcnt<Gt(RRU388)Byg>/Pcnt<Gt(RRU388)Byg> PMID:25220058
- Togaram1: Togaram1<em1(IMPC)J>/Togaram1<em1(IMPC)J>
- Pcgf3: Pcgf3<em1(IMPC)Bay>/Pcgf3<em1(IMPC)Bay>
- gpg5: gpg5/gpg5 PMID:19235720
- Mmachc: Mmachc<tm1.1(NCOM)Mfgc>/Mmachc<tm1.1(NCOM)Mfgc>
- Rbm45: Rbm45<em1(IMPC)J>/Rbm45<em1(IMPC)J>
- Sclt1: Sclt1<em1(IMPC)Tcp>/Sclt1<em1(IMPC)Tcp>
- Tfap2b: Tfap2b<tm1Rbu>/Tfap2b<tm1Rbu> PMID:12695560
- L3mbtl3: L3mbtl3<em2(IMPC)Tcp>/L3mbtl3<em2(IMPC)Tcp>
- Gm5544: Gm5544<tm1a(KOMP)Wtsi>/Gm5544<tm1a(KOMP)Wtsi>
- py: py/py; py/py<+>
- Dzip1l: Dzip1l<warpy>/Dzip1l<warpy> PMID:28530676; Dzip1l<em1(IMPC)J>/Dzip1l<em1(IMPC)J>
- Dync2i2: Dync2i2<tm1Blnw>/Dync2i2<tm1Blnw> PMID:28379358
- Cdk20: Cdk20<em1(IMPC)Bay>/Cdk20<em1(IMPC)Bay>
- gpg4: gpg4/gpg4 PMID:19235720
- Acd: Acd<acd>/Acd<acd>
- Frem1: Frem1<heb>/Frem1<heb> PMID:6793660
- Pax9: Pax9<tm1Rbal>/Pax9<tm1Rbal> PMID:9732271
- Mhdaali029: Mhdaali029/Mhdaali029<+>
- Dnajc24: Dnajc24<m1Jkn>/Dnajc24<m1Jkn> PMID:18765564
- Ift172 (intraflagellar transport 172): Ift172<tm1Lmgd>/Ift172<tm1Lmgd> PMID:18930042
- Ttc21b: Ttc21b<aln>/Ttc21b<aln> PMID:11818962
- Myoz1 (myozenin 1): Myoz1<tm1a(EUCOMM)Hmgu>/Myoz1<+>
- Lx: Lx/Lx PMID:24539709; Lx/Lx<+> PMID:24539709
- Alx4 (aristaless-like homeobox 4): Alx4<tm1Rwi>/Alx4<tm1Rwi> PMID:9374397; Alx4<tm1Rwi>/Alx4<+> PMID:9636085; Alx4<Lst-2J>/Alx4<Lst-2J> PMID:25673119; 1 more
- Cep135: Cep135<em1(IMPC)J>/Cep135<em1(IMPC)J>
- Cc2d2a: Cc2d2a<tm1Asw>/Cc2d2a<tm1Asw> PMID:24947469
- Lrp4: Lrp4<tm1Her>/Lrp4<tm1Her> PMID:16207730; Lrp4<dan>/Lrp4<dan> PMID:16517118; Lrp4<mdig>/Lrp4<mdig> PMID:16517118
- Hivep3: Hivep3<tm1Lcw>/Hivep3<tm1Lcw> PMID:12378523
- Gli2: Gli2<tm1Blnw>/Gli2<tm1Blnw> PMID:19056373
- Ttbk2: Ttbk2<bby>/Ttbk2<tm1a(EUCOMM)Hmgu> PMID:30532139; Ttbk2<tm1Dral>/Ttbk2<tm1a(EUCOMM)Hmgu> PMID:30532139
- B9d1: B9d1<tm1d(EUCOMM)Wtsi>/B9d1<tm1d(EUCOMM)Wtsi> PMID:22179047
- Wdr19: Wdr19<twto>/Wdr19<twto> PMID:22228095
- Tctn3: Tctn3<em1(IMPC)J>/Tctn3<em1(IMPC)J>; Tctn3<tm1.2Blnw>/Tctn3<tm1.2Blnw> PMID:28800946
- Gs: Gs/Gs<+> PMID:2055107
- b2b1511Clo: b2b1511Clo/b2b1511Clo
- Ptov1: Ptov1<em1(IMPC)Bay>/Ptov1<em1(IMPC)Bay>
- Tfap2a: Tfap2a<tm3Will>/Tfap2a<tm3Will> PMID:17984226; Tfap2a<tm1Will>/Tfap2a<tm2.1Will> PMID:25381013
- Gpc3: Gpc3<tm1Arge>/Y PMID:11846487
- Smg9: Smg9<tm1b(EUCOMM)Wtsi>/Smg9<tm1b(EUCOMM)Wtsi>
- Ift122: Ift122<sopb>/Ift122<sopb> PMID:15755804
- Bclaf1: Bclaf1<tm1Raz>/Bclaf1<tm1Raz> PMID:19008920
- Rpgrip1l: Rpgrip1l<tm1a(EUCOMM)Wtsi>/Rpgrip1l<tm1a(EUCOMM)Wtsi>
- Lrp6: Lrp6<tm1.2Cjz>/Lrp6<tm1.2Cjz> PMID:19653321
- Wdpcp: Wdpcp<cys40>/Wdpcp<cys40> PMID:24302887; Wdpcp<tm1.1Clo>/Wdpcp<tm1.1Clo> PMID:24302887
- Cplane2: Cplane2<b2b2827Clo>/Cplane2<b2b2827Clo>; Cplane2<b2b2804Clo>/Cplane2<b2b2804Clo>
- Lxl2: Lxl2/Lxl2<+>
- Ptch1: Ptch1<tm1Mps>/Ptch1<+> PMID:9262482; Ptch1<tm1Zim>/Ptch1<+> PMID:9585239; Ptch1<mes>/Ptch1<mes>
- Ift57: Ift57<tm1Dwni>/Ift57<tm1Dwni> PMID:17027958; Ift57<tm2Dwni>/Ift57<tm2Dwni> PMID:17027958
- Ds: Ds/Ds<+> PMID:13587873
- Hoxd13: Hoxd13<tm1Ddu>/Hoxd13<tm1Ddu> PMID:8106170; Hoxd13<tm1Mrc>/Hoxd13<tm1Mrc> PMID:8620844; Hoxd13<spdh>/Hoxd13<spdh> PMID:11543619; 1 more
- Os: Os/Os<+>
- Grip1: Grip1<tm1Rha>/Grip1<tm1Rha> PMID:14730302
- Mecom (MDS1 and EVI1 complex locus): Mecom<Jbo>/Mecom<Jbo> PMID:17029558; Mecom<Jbo>/Mecom<+> PMID:17029558
- Lxl: Lxl/Lxl<+>
- Rpl24 (ribosomal protein L24): Rpl24<Bst>/Rpl24<+> PMID:10049578
- Wnt7a: Wnt7a<m1Btlr>/Wnt7a<m1Btlr>
- Mks1: Mks1<hlb614>/Mks1<hlb614> PMID:21045211; Mks1<tm1a(EUCOMM)Wtsi>/Mks1<tm1a(EUCOMM)Wtsi> PMID:23870131
- Rgsc396: Rgsc396/Rgsc396<+>
- Tba: Tba/Tba<+>
- Rgsc890: Rgsc890/Rgsc890<+>
- Cplane1 (ciliogenesis and planar polarity effector 1): Cplane1<b2b012Clo>/Cplane1<b2b012Clo> PMID:25877302
- Etv5: Etv5<tm1.2Xsun>/Etv5<tm1.2Xsun> PMID:19386269; Etv5<sco>/Etv5<sco> PMID:24204802
- Pst: Pst/Pst<+>
- Cyp51: Cyp51<tm1.1Bfro>/Cyp51<tm1.1Bfro> PMID:21705796
- Hoxd: Hoxd<tm11.1Ddu>/Hoxd<tm11.1Ddu> PMID:11101844
- Hxl: Hxl/Hxl; Hxl/Hxl<+>
- Crabp2 (cellular retinoic acid binding protein II): Crabp2<tm1Ipc>/Crabp2<tm1Ipc> PMID:7768191
- Xtol: Xtol/Xtol<+>
- Igf2r: Igf2r<tm1Wag>/Igf2r<+> PMID:7984240; Igf2r<tm1Wag>/Igf2r<tm1Wag> PMID:7984240; Igf2r<tm2Arge>/Igf2r<+> PMID:8806828; 3 more
- Ift54: Traf3ip1<Gt(RRJ005)Byg>/Traf3ip1<Gt(RRJ005)Byg> PMID:21945076
- Pcsk5: Pcsk5<b2b585Clo>/Pcsk5<b2b585Clo>
- Rpl38: Rpl38<Ts>/Rpl38<+> PMID:14779008; Rpl38<Tss>/Rpl38<+> PMID:10889952
- Ssq: Ssq/0 PMID:10021368; Ssq/Ssq PMID:10021368
- b2b1470Clo: b2b1470Clo/b2b1470Clo
- Zbtb16: Zbtb16<tm1Ppp>/Zbtb16<tm1Ppp> PMID:10835630; Zbtb16<lu>/Zbtb16<lu>; Zbtb16<lu>/Zbtb16<+>; 4 more
- Efnb1: Efnb1<tm1.1Sor>/Efnb1<+> PMID:19515977
- Pdgfra: Pdgfra<tm9(Pdgfra/Fgfr1)Sor>/Pdgfra<+> PMID:12748302
- Sufu: Sufu<rgsc2062>/Sufu<rgsc2062> PMID:25760946
- Vps25: Vps25<m1Lis>/Vps25<m1Lis> PMID:25373905
- Tbx2: Tbx2<tm1Pa>/Tbx2<tm1Pa> PMID:15459098; Tbx2<tm1.1(cre)Vmc>/Tbx2<tm1.1(cre)Vmc> PMID:19769959
- Fuz: Fuz<Gt(AN0439)Wtsi>/Fuz<Gt(AN0439)Wtsi> PMID:19877275; Fuz<Gt(OSTGST001398)Lex>/Fuz<Gt(OSTGST001398)Lex> PMID:19767740; Fuz<b2b1273Clo>/Fuz<b2b1273Clo>; 1 more
- Dkk1: Dkk1<tm1Lmgd>/Dkk1<tm1Lmgd> PMID:11702953
- Sc5d: Sc5d<tm1Fdp>/Sc5d<tm1Fdp> PMID:12812989
- Rab23: Rab23<opb2>/Rab23<opb2> PMID:15755804; Rab23<opb2>/Rab23<opb2> PMID:9636176
- gpg2: gpg2/gpg2 PMID:19235720
- Po: Po/Po<+>
- C2cd3: C2cd3<hty>/C2cd3<hty> PMID:19004860
- Inpp5e: Inpp5e<tm1.1(KOMP)Vlcg>/Inpp5e<tm1.1(KOMP)Vlcg>
- Ccp110: Ccp110<tm1.2Asw>/Ccp110<tm1.2Asw> PMID:26965371
- Bmp4: Bmp4<tm1Blh>/Bmp4<+> PMID:9268572; Bmp4<tm1.1Jlch>/Bmp4<tm2Blh> PMID:16624858
- b2b2140Clo: b2b2140Clo/b2b2140Clo
- Bmp7: Bmp7<tm1Rob>/Bmp7<tm1Rob> PMID:7590254; Bmp7<Tg(BCL2)114Cro>/Bmp7<Tg(BCL2)114Cro> PMID:9013703; Bmp7<tm1Kry>/Bmp7<tm1Kry> PMID:7590255; 1 more
- tu: tu/tu
- Dh: Dh/Dh<+> PMID:14444358
- gpg1: gpg1/gpg1 PMID:19235720
- Spgl: Spgl/Spgl<+>; Spgl/Spgl
- Fign: Fign<fi>/Fign<fi>
- Sdccag8: Sdccag8<tm1e(EUCOMM)Wtsi>/Sdccag8<tm1e(EUCOMM)Wtsi> PMID:25088364
- Ift88: Ift88<fxo>/Ift88<fxo> PMID:15755804; Ift88<Tg737Rpw>/Ift88<Tg737Rpw> PMID:12701101; Ift88<fxo>/Ift88<fxo> PMID:14603322; 4 more
- Map3k20: Map3k20<em2Smun>/Map3k20<em2Smun> PMID:26755636
- Aby: Aby/Aby
- Tmem231: Tmem231<Gt(OST335874)Lex>/Tmem231<Gt(OST335874)Lex> PMID:22179047
- b2b1511.1Clo: b2b1511.1Clo/b2b1511.1Clo
- Twist1 (twist basic helix-loop-helix transcription factor 1): Twist1<Pde>/Twist1<+> PMID:11350121; Twist1<tm1Bhr>/Twist1<+> PMID:8988167; Twist1<Pas>/Twist1<+> PMID:14724733; 5 more
- B9d2: B9d2<tm1a(EUCOMM)Wtsi>/B9d2<tm1a(EUCOMM)Wtsi>
- Mhdaali20: Mhdaali20/Mhdaali20<+>
- Tbc1d32: Tbc1d32<b2b2284Clo>/Tbc1d32<b2b2284Clo>; Tbc1d32<b2b2596Clo>/Tbc1d32<b2b2596Clo>; Tbc1d32<em1(IMPC)J>/Tbc1d32<em1(IMPC)J>
- Cilk1: Cilk1<tm1.1Zfu>/Cilk1<tm1.1Zfu> PMID:28380258
- Rgl1: Rgl1<em1(IMPC)Mbp>/Rgl1<em1(IMPC)Mbp>
- Hxl2: Hxl2/Hxl2; Hxl2/Hxl2<+>
- Ski: Ski<tm1Cco>/Ski<tm1Cco> PMID:11731796
- Rab34: Rab34<tm1b(EUCOMM)Hmgu>/Rab34<tm1b(EUCOMM)Hmgu>
- Dync2h1: Dync2h1<lln>/Dync2h1<lln> PMID:16061793; Dync2h1<b2b414Clo>/Dync2h1<b2b414Clo>; Dync2h1<pol>/Dync2h1<pol>
- Mhdaali19: Mhdaali19/Mhdaali19<+>
- Axin2: Axin2<tm1b(KOMP)Wtsi>/Axin2<tm1b(KOMP)Wtsi>
- Aff3: Aff3<em1Andg>/Aff3<em1Andg> PMID:33961779
- Pdzk1: Pdzk1<tm2b(EUCOMM)Wtsi>/Pdzk1<tm2b(EUCOMM)Wtsi>
- Ift56: Ift56<hop-hpy>/Ift56<hop-hpy>; Ift56<em1(IMPC)J>/Ift56<em1(IMPC)J>
- pcp: pcp/pcp
- Ift25 (intraflagellar transport 25): Ift25<tm1a(EUCOMM)Wtsi>/Ift25<tm1a(EUCOMM)Wtsi> PMID:22595669; Ift25<tm1b(EUCOMM)Wtsi>/Ift25<tm1b(EUCOMM)Wtsi> PMID:22595669
- ptd: ptd/Y PMID:2230077; ptd/ptd PMID:2230077
- Frem2 (Fras1 related extracellular matrix protein 2): Frem2<b2b1562Clo>/Frem2<b2b1562Clo>
- Aktip (AKT interacting protein): Fts/Fts PMID:12413903
- gpg3: gpg3/gpg3 PMID:19235720
- Anb: Anb/Anb<+>; Anb/Anb
- Ror2: Ror2<tm1Ymi>/Ror2<tm1Ymi> PMID:14745966; Ror2<em1(IMPC)Mbp>/Ror2<em1(IMPC)Mbp>
- Hsf2bp (heat shock transcription factor 2 binding protein): Hsf2bp<tm1a(EUCOMM)Hmgu>/Hsf2bp<tm1a(EUCOMM)Hmgu>
- Intu: Intu<tm1.2Aliu>/Intu<tm1.2Aliu> PMID:20067783; Intu<dtm>/Intu<dtm> PMID:25774014; Intu<dtm>/Intu<tm1.2Aliu> PMID:25774014
- Esrp1: Esrp1<em1(IMPC)Mbp>/Esrp1<em1(IMPC)Mbp>
- Dync2i1: Dync2i1<Tn(pb-Act-RFP)1.1Zhu>/Dync2i1<Tn(pb-Act-RFP)1.1Zhu> PMID:37228654
- Tsed: Tsed/Tsed; Tsed/Tsed<+>
- Igf2: Igf2<tm1Rob>/Igf2<+> PMID:9389646
- Eif3c: Eif3c<Xsl>/Eif3c<+>; Eif3c<Xs>/Eif3c<+>; Eif3c<Xs-J>/Eif3c<+>
- En1: En1<tm1Alj>/En1<tm1Alj> PMID:7925010; En1<tm4(en)Alj>/En1<tm4(en)Alj> PMID:9778510; En1<tm5(en)Alj>/En1<tm5(en)Alj> PMID:9778510; 2 more

Further genes annotated to more specific terms (29):
- Arl16 (ADP-ribosylation factor-like 16)
- avc2
- b2b3260Clo
- Cibar1 (CBY1 interacting BAR domain containing 1)
- Cpap (centrosome assembly and centriole elongation protein)
- Dph1 (diphthamide biosynthesis 1)
- Fgfr1 (fibroblast growth factor receptor 1)
- Fras1 (Fraser extracellular matrix complex subunit 1)
- gem224
- Hxd
- Ift80 (intraflagellar transport 80)
- Kcnj2 (potassium inwardly-rectifying channel, subfamily J, member 2)
- M2.8.3Djba
- Mbd4 (methyl-CpG binding domain protein 4)
- Mosmo (modulator of smoothened)
- Pax1 (paired box 1)
- Pitx1 (paired-like homeodomain transcription factor 1)
- Ps (polysyndactyly)
- Recql4 (RecQ protein-like 4)
- Rgsc116
- Rgsc1461
- Sfrp2 (secreted frizzled-related protein 2)
- Spry4 (sprouty RTK signaling antagonist 4)
- Tctn1 (tectonic family member 1)
- Tctn2 (tectonic family member 2)
- Tmem107 (transmembrane protein 107)
- Tmem216 (transmembrane protein 216)
- Tyro3 (TYRO3 protein tyrosine kinase 3)
- Wdr35 (WD repeat domain 35)

Phenotype: polydactyly
greater than the normal complement of digits on one or more autopods
Identifier: MP:0000562
Synonyms: hyperdactyly; polydactylia; polydactylism
Parent terms: is a abnormal digit morphology
Child terms with annotated genes: polysyndactyly (21); preaxial polydactyly (48); postaxial polydactyly (9)
